microRNA set: MYL6
Species: Homo sapiens
Database: miEAA, NPInter mature

microRNAs (45):
- hsa-miR-3150a-3p
- hsa-miR-103a-2-5p
- hsa-miR-106b-3p
- hsa-miR-670-5p
- hsa-miR-491-3p
- hsa-miR-29a-3p
- hsa-miR-138-2-3p
- hsa-miR-3157-5p
- hsa-miR-1914-3p
- hsa-miR-300
- hsa-miR-326
- hsa-miR-29c-3p
- hsa-miR-767-3p
- hsa-miR-1298-5p
- hsa-miR-3177-3p
- hsa-miR-1255b-5p
- hsa-miR-381-3p
- hsa-miR-1255a
- hsa-miR-506-3p
- hsa-miR-519e-3p
- hsa-miR-6866-3p
- hsa-miR-628-3p
- hsa-miR-4314
- hsa-miR-1257
- hsa-miR-493-3p
- hsa-miR-939-5p
- hsa-miR-217-5p
- hsa-miR-3065-3p
- hsa-miR-372-3p
- hsa-miR-876-5p
- hsa-miR-7-2-3p
- hsa-miR-518a-3p
- hsa-miR-3175
- hsa-miR-188-3p
- hsa-miR-148a-3p
- hsa-miR-3167
- hsa-miR-33b-3p
- hsa-miR-527
- hsa-miR-1306-3p
- hsa-miR-330-3p
- hsa-miR-3153
- hsa-miR-33a-3p
- hsa-miR-497-3p
- hsa-miR-920
- hsa-miR-29b-2-5p
